Set: MP:0001919 abnormal reproductive system physiology
Species: Mus musculus
Database: Enrichr library MGI Mammalian Phenotype 2017
Set type: genes associated with a phenotype

Genes (36):
- Adamts18 (ADAM metallopeptidase with thrombospondin type 1 motif 18)
- Arhgdia (Rho GDP dissociation inhibitor alpha)
- Bmp8b (bone morphogenetic protein 8b)
- Bmpr1b (bone morphogenetic protein receptor, type 1B)
- Brwd1 (bromodomain and WD repeat domain containing 1)
- Cacng8 (calcium channel, voltage-dependent, gamma subunit 8)
- Camk4 (calcium/calmodulin-dependent protein kinase IV)
- Cdc25b (cell division cycle 25B)
- Chst8 (carbohydrate sulfotransferase 8)
- Cyp19a1 (cytochrome P450, family 19, subfamily a, polypeptide 1)
- Dazap1 (DAZ associated protein 1)
- Egr1 (early growth response 1)
- Fads2 (fatty acid desaturase 2)
- Fkbp4 (FK506 binding protein 4)
- Gnao1 (guanine nucleotide binding protein, alpha O)
- Gnrhr (gonadotropin releasing hormone receptor)
- Il10 (interleukin 10)
- Kiss1r (KISS1 receptor)
- Lgr4 (leucine-rich repeat-containing G protein-coupled receptor 4)
- Lhcgr (luteinizing hormone/choriogonadotropin receptor)
- Lipc (lipase C, hepatic type)
- Psap (prosaposin)
- Ncoa2 (nuclear receptor coactivator 2)
- Pgr (progesterone receptor)
- Prlr (prolactin receptor)
- Ptgfr (prostaglandin F receptor)
- Ptgs2 (prostaglandin-endoperoxide synthase 2)
- Rad51c (RAD51 paralog C)
- Rnf112 (ring finger protein 112)
- Ror2 (receptor tyrosine kinase-like orphan receptor 2)
- Scd1 (stearoyl-Coenzyme A desaturase 1)
- SIAH1
- Tmf1 (TATA element modulatory factor 1)
- Trpm6 (transient receptor potential cation channel, subfamily M, member 6)
- Wt1 (WT1 transcription factor)
- Zp1 (zona pellucida glycoprotein 1)
